sperm head
Canis lupus familiaris, Gene Ontology annotations

The part of the late spermatid or spermatozoon that contains the nucleus and acrosome.

Identifier: GO:0061827
Parent terms: is a cellular anatomical structure
Child terms with annotated genes: sperm head plasma membrane (16)
Aspect: cellular component
Evidence codes: IBA biological aspect of ancestor; IEA electronic annotation

Genes annotated directly (2):
- CST11 (cystatin 11): is active in, IBA | located in, IEA
- GARIN3 (golgi associated RAB2B interactor family member 3): is active in, IEA

Genes annotated directly: located in, IEA (6):
- TACR1 (tachykinin receptor 1)
- TACR2 (tachykinin receptor 2)
- CAPZA3 (capping actin protein of muscle Z-line subunit alpha 3)
- SCAPER (S-phase cyclin A associated protein in the ER)
- WBP2NL (WBP2 N-terminal like)
- ACTL9 (actin like 9)

Further genes annotated to more specific terms (16):
- A0A8I3S364
- ADAM1A (ADAM metallopeptidase domain 1A)
- A0A8I3NGL4
- LOC486076 (disintegrin and metalloproteinase domain-containing protein 20)
- LOC119876498 (disintegrin and metalloproteinase domain-containing protein 21-like)
- ADAM20 (ADAM metallopeptidase domain 20)
- ADAM21 (ADAM metallopeptidase domain 21)
- OPN4 (opsin 4)
- LOC119872887 (disintegrin and metalloproteinase domain-containing protein 20-like)
- LOC119869018 (disintegrin and metalloproteinase domain-containing protein 29-like)
- A0A8I3QCN3
- A0A8I3N5M8
- LOC119877581 (disintegrin and metalloproteinase domain-containing protein 1a-like)
- A0A8I3S664
- RHO (rhodopsin)
- ADAM29 (ADAM metallopeptidase domain 29)
